# MTHFD1 (methylenetetrahydrofolate dehydrogenase, cyclohydrolase and formyltetrahydrofolate synthetase 1)

Organism: Homo sapiens
Source: TFLink, small- and large-scale evidence

Targets (20):
- BCL9L (BCL9 like)
- CLASP2 (cytoplasmic linker associated protein 2)
- EEF1A1 (eukaryotic translation elongation factor 1 alpha 1)
- FOXK2 (forkhead box K2)
- H3C1 (H3 clustered histone 1)
- H4C1 (H4 clustered histone 1)
- HNRNPK (heterogeneous nuclear ribonucleoprotein K)
- KCTD20 (potassium channel tetramerization domain containing 20)
- KEAP1 (kelch like ECH associated protein 1)
- KNTC1 (kinetochore associated 1)
- MTHFD1 (methylenetetrahydrofolate dehydrogenase, cyclohydrolase and formyltetrahydrofolate synthetase 1)
- NAA38 (N-alpha-acetyltransferase 38, NatC auxiliary subunit)
- PALLD (palladin, cytoskeletal associated protein)
- PCBP1 (poly(rC) binding protein 1)
- PGK1 (phosphoglycerate kinase 1)
- PXT1 (peroxisomal testis enriched protein 1)
- RMI1 (RecQ mediated genome instability 1)
- RNF6 (ring finger protein 6)
- SNRNP35 (small nuclear ribonucleoprotein U11/U12 subunit 35)
- ZCCHC8 (zinc finger CCHC-type containing 8)
